Organism: Homo sapiens
Source: GenCC gene-disease validity submissions

Genes (1):
- LIPA: definitive (autosomal recessive, Ambry Genetics); strong (autosomal recessive, Genomics England PanelApp); strong (autosomal recessive, Labcorp Genetics (formerly Invitae)) PMID:8617513 PMID:9700186; definitive (autosomal recessive, Myriad Women's Health); 1 more

Disease: lysosomal acid lipase deficiency
Identifier: MONDO:0010204
